regulation of meiotic cell cycle process involved in oocyte maturation
Danio rerio, Gene Ontology annotations

Any process that modulates the frequency, rate or extent of meiotic cell cycle process involved in oocyte maturation.

Identifier: GO:1903538
Parent terms: is a regulation of cell cycle process; is a regulation of reproductive process
Regulates: regulates meiotic cell cycle process involved in oocyte maturation
Aspect: biological process
Evidence codes: ISS sequence or structural similarity

Genes annotated directly (1):
- ythdf2 (YTH N6-methyladenosine RNA binding protein F2): involved in, ISS
